GO term: positive regulation of G1/S transition of mitotic cell cycle
Species: Macaca mulatta
Database: Gene Ontology annotations
Description: Any signaling pathway that increases or activates a cell cycle cyclin-dependent protein kinase to modulate the switch from G1 phase to S phase of the mitotic cell cycle.
Identifier: GO:1900087
Synonyms: up regulation of G1/S transition of mitotic cell cycle; up-regulation of G1/S transition of mitotic cell cycle; upregulation of G1/S transition of mitotic cell cycle
Parent terms: is a positive regulation of mitotic cell cycle phase transition; is a positive regulation of cell cycle G1/S phase transition; is a regulation of G1/S transition of mitotic cell cycle
Regulates: positively regulates G1/S transition of mitotic cell cycle
Child terms with annotated genes: traversing start control point of mitotic cell cycle (1)
Aspect: biological process
Evidence codes: IBA biological aspect of ancestor; IEA electronic annotation; ISS sequence or structural similarity

Genes annotated directly (2):
- RGCC (regulator of cell cycle): involved in, IEA; IBA
- AIF1 (allograft inflammatory factor 1): involved in, IEA; ISS

Genes annotated directly: involved in, IBA (4):
CCND1, CCND3, CCNE1, CCNE2

Genes annotated directly: involved in, IEA (21):
FGF10, EIF4G1, ADAMTS1, PLCB1, SASS6, ANKRD17, CPAP, ADAM17, RDX, RRM2, LSM10, KMT2E, STIL, MBLAC1, CPSF3, LSM11, STOX1, RRM1, DDX3X, TFDP1, RPTOR

Further genes annotated to more specific terms (1):
- MTBP (MDM2 binding protein)
